autosomal recessive intellectual developmental disorder 39
Mus musculus, Alliance of Genome Resources disease annotations

An autosomal recessive intellectual developmental disorder that has material basis in homozygous mutation in the TTI2 gene on chromosome 8p12.

Identifier: DOID:0081204
Synonyms: Mental Retardation, Autosomal Recessive 39; MRT39; SEVERE INTELLECTUAL DISABILITY-SHORT STATURE-BEHAVIORAL ABNORMALITIES-FACIAL DYSMORPHISM SYNDROME; TTI2-RELATED CONDITION
Parent terms: is a autosomal recessive intellectual developmental disorder
Evidence codes: IEA electronic annotation

Associated genes (1):
- Tti2 (TELO2 interacting protein 2): implicated via orthology, IEA based on TTI2 (Hsa)
